Organism: Homo sapiens
Source: Gene Ontology annotations
Aspect: biological process
Evidence codes: IBA biological aspect of ancestor; IDA direct assay; IEA electronic annotation; ISS sequence or structural similarity

Genes annotated directly (8):
- CLDN10 (claudin 10): involved in, IDA PMID:19383724; IDA PMID:35650657; IDA PMID:36008380; IBA
- CLDN4 (claudin 4): involved in, ISS; IBA
- CLDN19 (claudin 19): involved in, IDA PMID:18188451; IBA
- CLDN16 (claudin 16): involved in, IDA PMID:16234325; IDA PMID:18188451; IBA; IEA
- CLDN2 (claudin 2): involved in, IDA PMID:20460438; IDA PMID:36008380; IBA; IEA
- CLDN17 (claudin 17): involved in, IDA PMID:22402829; IDA PMID:26194246; IBA
- CLDN15 (claudin 15): involved in, IDA PMID:31188544; IDA PMID:35650657; IDA PMID:36008380; IBA; 1 more
- CLDN8 (claudin 8): involved in, IBA

GO term: paracellular transport
The directed movement of substance through the space in between adjacent cells, rather than through the cells themselves.
Identifier: GO:0160184
Parent terms: is a transport
